Organism: Rattus norvegicus
Source: miRDB v6.0
Method: targets predicted by MirTarget, scored from 50 to 100; a score above 80 is most likely real

Predicted targets, score 80 to 90 (39):
Slc25a3, Mapk14, Elk3, Tmed5, Zfp507, Zfp472, Ralgapb, Acad9, Fkbp9, Tnpo1, Card6, Vamp4, Ces4a, Cwf19l2, Ppt1, Ttc9, Tmem170b, Slc18a2, Tmem185b, Ets1, Nhs, Tmcc3, Sdr16c6, Tgfb2, B4galt1,
Slc36a2, Npy5r, Tspyl1, Cnbp, Uso1, Cggbp1, Rbm41, Palmd, Ppp1r9a, Pclo, Mycn, Vps13a, Otulin, Cdh9

Predicted targets, score 90 to 100 (14):
- Atosa (atos homolog A)
- Cited2 (Cbp/p300 interacting transactivator with ED-rich tail 2)
- Ldb2 (LIM domain binding 2)
- Mxi1 (MAX interactor 1, dimerization protein)
- Pabir1 (PP2A Aalpha (PPP2R1A) and B55A (PPP2R2A) interacting phosphatase regulator 1)
- Pcdh9 (protocadherin 9)
- Prkag2 (protein kinase AMP-activated non-catalytic subunit gamma 2)
- Rgs1 (regulator of G-protein signaling 1)
- Scaf11 (SR-related CTD-associated factor 11)
- Septin9 (septin 9)
- Sp4 (Sp4 transcription factor)
- Srsf1 (serine and arginine rich splicing factor 1)
- Strn3 (striatin 3)
- Zic2 (Zic family zinc finger 2)

Transcript models since retired from RefSeq, score 80 or more (3):
- NM_139263
- NM_001108321
- NM_001014207

microRNA: rno-miR-505-3p
